Organism: Homo sapiens
Source: Harmonizome dataset Phosphosite Textmining Biological Term Annotations
Set type: biological term
Association: protein-biological term associations by occurrence of biological term in abstracts of publications describing phosphosite on protein
Measurement: association by text-mining

Genes (200):
SLK TP53 NPM1 VAMP2 LIFR STMN1 UNG BUB1 POLM RARG MLH1 MACF1 MARS1 MAPK14 SMARCC2 FBXO31 RELA LIG1 POLH BAD BARD1 MCM2 CDKN2D SP1 H2AC13
CHD4 RAD18 JUN CDK2 AKT1 EWSR1 RNF20 BRCA1 MECOM PRPF19 EPAS1 LIG4 CDC25A SETMAR CDK1 RAD50 ATR PPM1G TERF2 ATM FOXO1 INCA1 LIG3 CASP2 PARP1
APLF MDM2 HSPB1 SRC FANCE PTEN HERC2 FOXO4 RBBP8 MAPK8 H3-3A CCND1 CDK7 BRCA2 NHEJ1 POLD3 ATRIP RRM2 H1-2 RPS3 RET RARA GSK3B PRKDC APTX
CREB1 FADD RNF40 THRAP3 UIMC1 ERCC6 NR3C1 FOXO3 HMGA1 NBN MAPK3 GSK3A TNFAIP1 PDHA1 KRT17 FANCM CDC42 FANCD2 RAD52 REV3L CAMK2A RB1 CEP164 ACACA RRM2B
PLD2 ATF2 BRIP1 RAD17 MRE11 SMC3 PRKCZ RAD9A PFN1 USP10 H3-3B XRCC4 CHEK1 H2BC15 MAPKAPK2 THOC5 NABP2 H2AX XRCC5 CTNNB1 TP63 FANCG MDM4 DCLRE1C ESR1
POLR2A IRF3 MTOR TERF1 KHSRP CSNK1E KCNJ2 PRKAA1 YY1 APEX1 CBX1 MAPK1 MYOD1 SIRT2 XRCC3 FEN1 AICDA XRCC6 PCNA RPS6KB1 CDKN1A TOP1 KAT5 SMARCAL1 EYA3
EP300 SMC1A CDC25B CHEK2 CLSPN CAPN2 RPA2 PTK2 TDG H3C1 PNKP EIF2S1 BID TRIM28 VCP EGFR CDC27 ERCC3 RAD51 CDK5 LCK VASP MET FOXM1 CDC25C
FUS AATF PPP1R1B RAG2 XPA STAT3 MORC2 XRCC1 SYN1 AVEN TDP1 MBD4 MAPT RASSF1 MUTYH CETN2 FOXO6 BLM PARN TP53BP1 DYRK2 EXO1 POLL TOPBP1 HNRNPU

Gene list: repair
